Organism: Homo sapiens
Source: miEAA, miRPathDB GO Biological process mature

microRNAs (4):
- hsa-miR-103a-3p
- hsa-miR-107
- hsa-miR-195-5p
- hsa-miR-497-5p

microRNA set: regulation of Schwann cell differentiation
